Transcription factor: ZNF84 (zinc finger protein 84)
Species: Homo sapiens
Database: ChEA3, Enrichr query co-occurrence library
Content: the 300 genes that most often appear with the factor in gene lists submitted for enrichment analysis

Co-occurring genes (298):
NCOA3, EGR1, ZNF529, ZNF260, ZNF91, LCOR, COLEC11, ZNF302, ZNF268, BAZ2B, SOX4, ZNF10, TIA1, ZNF140, ZNF292, ZNF605, LUC7L3, KLHL24, ATRX, LRIG1, CHD6, MDM2, ZNF83, PNISR, ZBTB20,
TXNIP, PHIP, OGT, ZNF644, ZNF606, NREP, ANKRD12, CREBRF, NFIB, ZNF638, PDPK1, N4BP2L2, KLF12, DMTF1, BRWD1, HNRNPU, TCF7L2, ZNF493, USP47, ZNF12, ZNF160, CHD9, ZMYM2, CREB1, VPS13A,
FZD9, MBNL1, MBD1, JMJD1C, ZNF33A, ZNF451, PRKACB, PDCD4, POLI, ZNF654, NKTR, ZNF420, FAM117B, CCNT2, SMAD4, TMEM106B, ARID4A, BHLHE40, TRIM13, WSB1, ARID5B, UBN2, CREBZF, TTC14, BCLAF1,
ZNF136, ZNF721, ZNF43, PRP4K, PLAG1, PXDN, ZNF711, CTDSP2, NBEA, PKN1, JMY, HOOK2, CLK4, SSBP2, PCMTD1, RSBN1, PIK3R1, ZNF253, AKAP9, SMARCAD1, RFX7, AURKB, SENP7, SMIM29, EPM2AIP1,
ZNF585A, ZNF26, ZKSCAN1, ZNF226, RORA, KLHL28, PCMTD2, EFNA2, PRKCSH, NFAT5, ZNF566, PTBP2, TRAF3, EFNB2, HHAT, CCNG2, BPTF, FEM1C, ZBED5, MDM4, TRIM2, DDX17, SLC38A2, BMPR2, ZDHHC21,
PLEKHA1, ATM, RALGAPA1, TTC3, PMAIP1, ZNF107, ZNF117, ZBTB44, ZRANB2, DDIT4, TSC22D1, IGF1R, ADD3, TP53INP1, ZNF248, ZNF148, SACS, ZEB1, PDE7A, ARRDC3, CCDC14, ZNF254, ZNF195, SLC38A1, ZMAT3,
STAG2, PTEN, RESF1, ZC3H6, SMG1, MEF2C, ZNF227, ZNF615, ZNF518A, CBFA2T2, PHF3, REV3L, XRN1, LPP, GOLGA8A, NEDD4L, ZNF431, RO60, QKI, NR3C1, POLR1G, SORBS2, ZFP62, GNPDA1, ARHGAP5,
RICTOR, ZNF627, SUZ12, ZNF300, PBX1, EPRS1, RCOR3, PHF14, HNRNPA2B1, BCL11A, VEGFA, ZNF280D, ZNF33B, EFHC1, KDM5B, CDK6, TAOK1, ZNF184, RSRP1, SECISBP2L, SYNE2, ZDHHC17, NIPBL, ZNF331, PDE4DIP,
HLTF, ZZZ3, NFIA, MELTF, ROCK2, PDE4D, PIK3C2A, MINDY2, AHSA2P, ARID4B, CBX5, FAM13B, ZNF24, KMT5B, SMC3, DDR2, FKTN, KATNAL1, MAP1B, TBL1XR1, MKLN1, MTF2, DMXL2, SENP6, ZNF138,
BACH2, HOOK1, MLF2, TET1, TRIB2, ENC1, TNRC6B, GOLGB1, SMCHD1, ZNF217, PSIP1, TARBP1, SESN3, SCAMP1, OGA, ZNF266, ZNF708, FNBP1L, RUFY3, SBNO1, ZFP30, FGFR1, PPP1R12A, CHML, VIM,
ADNP, MCM2, KMT2C, RSF1, DLEC1, TCF12, ZFC3H1, TOP2B, ARID2, NRIP1, ZNF680, LIFR, ITM2C, CFLAR, ZMYM4, PGM2L1, POPDC1, GCC2, BCL11B, SREK1, KAT6B, BBX, ZNF180, KMT2A, METAP2,
ZNF776, ZNF875, ZNF567, N4BP2, DST, EPHA4, ACVR2A, CCND2, EEA1, CPSF6, FADS1, IL6ST, CHD1, ZNF224, ZNF569, KPNA5, PGAP1, SERPINB8, CNKSR3, SLC25A36, CERT1, SMAD5, SPAST
